regulation of chondrocyte differentiation involved in endochondral bone morphogenesis
Gallus gallus, Gene Ontology annotations

Any process that modulates the rate, frequency, or extent of the process in which a chondroblast acquires specialized structural and/or functional features of a chondrocyte that will contribute to the development of a bone. A chondrocyte is a polymorphic cell that forms cartilage.

Identifier: GO:1902738
Parent terms: is a regulation of chondrocyte differentiation; is a regulation of bone development; is a regulation of animal organ morphogenesis
Regulates: regulates chondrocyte differentiation involved in endochondral bone morphogenesis
Child terms with annotated genes: regulation of growth plate cartilage chondrocyte differentiation (2)
Aspect: biological process
Evidence codes: IMP mutant phenotype

Genes annotated directly (1):
- IHH (indian hedgehog): involved in, IMP (occurs in perichondrium) PMID:8662546

Further genes annotated to more specific terms (1):
- PTHLH (parathyroid hormone like hormone)
